Organism: Homo sapiens
Source: TFLink, small- and large-scale evidence

Targets (4):
RARB, VDR, HES1, GATD3B

Transcription factor: SNW1 (SNW domain containing 1)
